microRNA set: regulation of extracellular matrix organization (GO:1903053)
Species: Rattus norvegicus
Database: miEAA, GO Annotations indirect mature

microRNAs (1):
rno-miR-200a-3p
